Disease: Congenital Myotonic Dystrophy
Species: Homo sapiens
Database: DisGeNET, all sources
UMLS: C0410226
Class: Disease or Syndrome

Score 0.3 or more (3):
DMPK, NKX2-5, CNBP

Score below 0.1, mostly text-mined (6):
- SIX5 (SIX homeobox 5)
- BIN1 (bridging integrator 1)
- IL6 (interleukin 6)
- MBNL1 (muscleblind like splicing regulator 1)
- MTMR1 (myotubularin related protein 1)
- CTCF (CCCTC-binding factor)
